Organism: Homo sapiens
Source: miEAA, miRPathDB GO Biological process mature

microRNAs (4):
hsa-miR-138-5p, hsa-miR-199a-5p, hsa-miR-34a-3p, hsa-miR-449a

microRNA set: triglyceride homeostasis
